Pathway: Ticlopidine Action Pathway
Species: Homo sapiens
Database: SMPDB, Enrichment Map gene sets
Identifier: SMP0000261

Genes (1):
P2RY12
